Organism: Caenorhabditis elegans
Source: WormEnrichr library GO Cellular Component AutoRIF Predicted zscore
Set type: genes predicted for the term from their co-expression with genes already linked to it

Genes (200):
cfi-1, cdh-9, bug-1, nab-1, ddr-2, magi-1, daf-5, deb-1, mpz-1, F07A5.4, lin-17, wdr-62, exc-5, apa-2, plc-1, rgs-6, qui-1, vab-3, T23F2.2, unc-51, F26F12.3, nlr-1, lin-59, H10E21.5, Y64G10A.7,
F10E7.9, camt-1, dyn-1, che-3, aex-3, W03G11.4, nhr-3, lin-14, unc-79, T13H5.1, jmjd-3.1, egl-8, C11E4.6, gap-2, jac-1, K09F5.6, max-1, F43B10.1, blmp-1, unc-104, sem-4, ctbp-1, sad-1, rga-9, slo-1,
F11D5.1, shn-1, madd-2, unc-86, klc-2, hda-4, par-1, unc-13, ldb-1, kin-2, unc-70, zag-1, R03H10.2, ncam-1, unc-14, inx-1, daf-19, rig-3, toca-1, C29H12.6, dys-1, plx-2, egl-44, mlk-1, gbb-1,
cdh-1, tpa-1, fdgt-1, F28E10.1, tmem-24, unc-43, arcp-1, che-2, chts-1, unc-73, rbc-1, gfrl-1, zfp-1, uig-1, lev-10, rig-1, unc-2, clc-8, T28D6.4, unc-115, kcc-2, unc-18, K02A6.3, sup-37, klp-4,
gpb-1, ptp-1, F42C5.9, hum-4, dre-1, egl-10, abts-3, atgp-1, sma-9, gldi-9, tax-6, exc-7, tub-2, unc-53, egl-30, toe-4, F10G8.8, hlb-1, rbf-1, nep-21, soc-2, jnk-1, acy-3, unc-33, ttx-1,
lin-2, prmn-1, ttyh-1, ZK287.1, mig-39, gogo-1, H11E01.3, rpm-1, B0198.3, F47G4.4, nrx-1, mapk-15, F25F8.1, unc-9, Y9C2UA.1, ephx-1, miz-1, fmil-1, dep-1, lgc-39, syg-1, ddr-1, zoo-1, tbc-7, frm-3,
syg-2, spc-1, syd-1, F14B8.5, egl-19, acy-1, snf-1, gid-2, egl-2, cst-2, fln-2, K05F1.6, rrc-1, F28C1.3, cpna-5, cutl-26, Y73F8A.5, R07E4.1, dnbp-1, zfh-2, jip-1, wdfy-3, ptp-3, unc-10, C34F6.10,
twk-2, kin-29, tag-278, jph-1, unc-16, unc-36, rsf-1, hif-1, plx-1, rhgf-1, dgk-1, pitp-1, pde-4, F32B5.7, lrch-1, unc-83, cgef-1, dip-2, Y43F8C.3, lim-8, bam-2, lad-2, unc-44, Y54G2A.26, aat-3

Set: trans-Golgi network (GO:0005802)
